# protein import into peroxisome matrix

Organism: Canis lupus familiaris
Source: Gene Ontology annotations
Aspect: biological process
Evidence codes: IBA biological aspect of ancestor; IEA electronic annotation

The import of proteins into the peroxisomal matrix. A peroxisome targeting signal (PTS) binds to a soluble receptor protein in the cytosol, and the resulting complex then binds to a receptor protein in the peroxisome membrane and is imported. The cargo protein is then released into the peroxisome matrix.

Genes annotated directly (3):
- PEX6 (peroxisomal biogenesis factor 6): involved in, IBA; IEA
- PEX1 (peroxisomal biogenesis factor 1): involved in, IBA; IEA
- PEX10 (peroxisomal biogenesis factor 10): involved in, IEA; IBA

Genes annotated directly: involved in, IEA (5):
- LONP2 (lon peptidase 2, peroxisomal)
- PEX12 (peroxisomal biogenesis factor 12)
- PEX14 (peroxisomal biogenesis factor 14)
- PEX2 (peroxisomal biogenesis factor 2)
- PEX7 (peroxisomal biogenesis factor 7)

Further genes annotated to more specific terms (3):
PEX13, PEX5L, PEX5

Identifier: GO:0016558
Synonyms: peroxisome matrix protein import; protein transport to peroxisome matrix
Parent terms: is a peroxisomal membrane transport; is a protein transmembrane import into intracellular organelle; is a protein localization to peroxisome; is a establishment of protein localization to peroxisome
Child terms with annotated genes: protein import into peroxisome matrix, docking (4); protein import into peroxisome matrix, translocation (3); protein import into peroxisome matrix, receptor recycling (5); protein import into peroxisome matrix, substrate release (1)
